Stiff person syndrome
Homo sapiens, Enrichr library Rare Diseases GeneRIF Gene Lists

Set type: genes associated with a disease
Resource: https://www.ncbi.nlm.nih.gov/gene/about-generif

Genes (9):
GAD1 WDR26 GLRB TOR1A GRINA GAD2 AMPH SLC6A5 GLRA1
